GPATCH4
Homo sapiens, Enrichr library BioPlex 2017

Set type: proteins that physically interact with the named protein or belong to its complex
Resource: http://bioplex.hms.harvard.edu/

Genes (83):
BBX, BRIX1, BUD13, CCDC137, CEBPZ, DDX21, DDX24, DDX27, DDX31, DDX52, DDX56, DHX30, DKC1, EBNA1BP2, FCF1, FTSJ3, GAR1, GLYR1, GNL2, GTPBP4, GZF1, H2AC21, HERC5, MAK16, MYBBP1A,
MYEF2, NAT10, NGDN, NLE1, NMNAT1, NOC3L, NOC4L, NOL12, NOP14, NOP2, NOP56, NSA2, NSD2, NUFIP1, NVL, POP1, PPAN-P2RY11, PUM3, PWP2, RBM19, RBM28, RBM34, RBMX2, RMP64, RPF2,
RPL10A, RPL15, RPL26L1, RPL30, RPL32, RPL36, RPL37A, RPL4, RPL7A, RPL7L1, RPS3A, RPS8, RRP12, RRP8, RRS1, SPTY2D1, STAU1, STAU2, SURF6, TOP2B, TTF1, UTP23, ZC3HAV1, ZCCHC9, ZFP62,
ZNF354A, ZNF512, ZNF624, ZNF668, ZNF701, ZNF771, ZNF845, ZNF92
